Organism: Drosophila melanogaster
Source: Gene Ontology annotations
Aspect: molecular function
Evidence codes: IMP mutant phenotype

Genes annotated directly (1):
- Kdm4A (Lysine demethylase 4A): enables, IMP PMID:28743002

GO term: histone H3K56me2/H3K56me3 demethylase activity
Catalysis of the removal of a methyl group from a tri or a dimethyl-lysine residue at position 56 of the histone H3 protein.
Identifier: GO:0140760
Synonyms: histone H3-tri/dimethyl-lysine-56 demethylase activity
Parent terms: is a 2-oxoglutarate-dependent dioxygenase activity; is a histone H3 demethylase activity
